cardiac neural crest cell migration involved in outflow tract morphogenesis (GO:0003253)
Homo sapiens, miEAA, GO Annotations indirect mature

microRNAs (79):
- hsa-miR-1-3p
- hsa-miR-1207-5p
- hsa-miR-1231
- hsa-miR-1273h-5p
- hsa-miR-134-3p
- hsa-miR-147b-3p
- hsa-miR-153-5p
- hsa-miR-185-3p
- hsa-miR-299-5p
- hsa-miR-29b-1-5p
- hsa-miR-30b-3p
- hsa-miR-30c-1-3p
- hsa-miR-30c-2-3p
- hsa-miR-3151-5p
- hsa-miR-3167
- hsa-miR-3180-5p
- hsa-miR-3689a-3p
- hsa-miR-3689b-3p
- hsa-miR-3689c
- hsa-miR-369-3p
- hsa-miR-374a-5p
- hsa-miR-374b-5p
- hsa-miR-375-3p
- hsa-miR-377-3p
- hsa-miR-3914
- hsa-miR-3973
- hsa-miR-4257
- hsa-miR-4259
- hsa-miR-4272
- hsa-miR-4283
- hsa-miR-4300
- hsa-miR-4425
- hsa-miR-4436b-3p
- hsa-miR-4447
- hsa-miR-4472
- hsa-miR-4489
- hsa-miR-4517
- hsa-miR-4632-5p
- hsa-miR-4643
- hsa-miR-4656
- hsa-miR-4687-3p
- hsa-miR-4715-5p
- hsa-miR-4746-3p
- hsa-miR-4747-3p
- hsa-miR-4763-3p
- hsa-miR-4796-3p
- hsa-miR-491-5p
- hsa-miR-494-3p
- hsa-miR-5008-5p
- hsa-miR-520g-3p
- hsa-miR-520h
- hsa-miR-5583-3p
- hsa-miR-5591-5p
- hsa-miR-5692b
- hsa-miR-5692c
- hsa-miR-591
- hsa-miR-6081
- hsa-miR-6090
- hsa-miR-6165
- hsa-miR-642a-3p
- hsa-miR-642b-3p
- hsa-miR-6721-5p
- hsa-miR-6726-5p
- hsa-miR-6735-5p
- hsa-miR-6742-5p
- hsa-miR-6779-5p
- hsa-miR-6780a-5p
- hsa-miR-6788-5p
- hsa-miR-6796-5p
- hsa-miR-6827-5p
- hsa-miR-6847-5p
- hsa-miR-6879-5p
- hsa-miR-7153-3p
- hsa-miR-7843-5p
- hsa-miR-7974
- hsa-miR-873-5p
- hsa-miR-876-5p
- hsa-miR-887-5p
- hsa-miR-920
